# ERBB3 signaling pathway

Organism: Macaca mulatta
Source: Gene Ontology annotations
Aspect: biological process
Evidence codes: IEA electronic annotation

The series of molecular signals initiated by binding of a ligand to the tyrosine kinase receptor ERBB3 on the surface of a cell, and ending with the regulation of a downstream cellular process, e.g. transcription. ERBB3 receptors have impaired kinase activity and rely on the kinase activity of the heterodimer partner for activation and signal transmission.

Genes annotated directly (1):
- NRG1 (neuregulin 1): involved in, IEA

Further genes annotated to more specific terms (7):
ERBB2, ERBB3, MAP2K1, MAPK1, MAPK3, MYOC, RAF1

Identifier: GO:0038129
Synonyms: ERBB3 signalling pathway; HER3 signaling pathway; receptor tyrosine-protein kinase erbB-3 signaling pathway
Parent terms: is a ERBB signaling pathway
Child terms with annotated genes: ERBB2-ERBB3 signaling pathway (8)
